detection of external stimulus
Homo sapiens, Harmonizome dataset GO Biological Process Annotations 2015

The series of events in which an external stimulus is received by a cell and converted into a molecular signal. (Gene Ontology, GO_0009581)

Link: http://amigo.geneontology.org/amigo/term/GO:0009581
Set type: biological process

Genes (171):
ABCA4, ADGRV1, ADORA1, AGRN, AIPL1, AKR1B10, AKR1C1, AKR1C3, AKR1C4, APOA1, APOA2, APOB, APOC2, APOC3, APOE, ARRB1, ARRB2, ASIC2, ASIC3, ATP2B2, ATP8A2, BCO1, BCO2, BEST1, CABP4,
CACNA1F, CACNA2D4, CACNB4, CALCA, CDS1, CHRNA10, CHRNA9, CLPS, CNGA1, CNGA2, CNGA3, CNGA4, CNGB1, CNGB3, COL11A1, CSRP3, DENND5A, DENND5B, DHRS3, DRGX, ELOVL4, EPHB1, EYS, FECH, FNTA,
FOXF1, FYN, GJA10, GNAT1, GNAT2, GNAT3, GNB1, GNB5, GNGT1, GNGT2, GPC1, GPC2, GPC3, GPC4, GPC5, GPC6, GRIN2B, GRK1, GRM6, GUCA1A, GUCA1B, GUCA1C, GUCY2D, GUCY2F, HPN,
HSPG2, HTR2A, ITGA2, JUP, KCNA1, KCNK4, KIT, LDLR, LHFPL5, LOXHD1, LPL, LRAT, LRP1, LRP2, LRP8, LXN, METAP1, METAP2, MKKS, MMP24, NAPEPLD, NGFR, NMT1, NMT2, NOX3,
NR2E3, NR2F6, NTRK1, OPN1SW, OPN3, OPN4, OPN5, OTOP1, PDC, PDE6A, PDE6B, PDE6C, PDE6G, PIEZO1, PIEZO2, PITPNM1, PKD1, PKD1L1, PKD2, PKD2L1, PKD2L2, PKDREJ, PLB1, PLEKHB1, PNLIP,
PPEF1, PRKCA, PRKCQ, RBP1, RBP2, RBP3, RBP4, RCVRN, RDH10, RDH11, RDH12, RDH5, RDH8, RGR, RGS9, RGS9BP, RHO, RLBP1, RP1, RPE65, RRH, SAG, SDC1, SDC2, SDC3,
SDC4, SDR16C5, SERPINE2, SLC12A2, SLC24A1, SOX2, STRA6, STRC, TCAP, TMC1, TMC2, TNF, TRPA1, TRPC3, TRPM3, TRPM8, TTN, TTR, TUB, TULP1, UNC119
